Gene list: x-linked sideroblastic anemia
Species: Homo sapiens
Database: Harmonizome dataset DISEASES Text-mining Gene-Disease Association Evidence Scores
Description: OMIM mapping confirmed by DO. [LS]. (Human Disease Ontology, DOID_0060063)
Set type: disease
Association: gene-disease associations from automated text-mining of biomedical literature
Measurement: association by text-mining

Genes (39):
ALAS2, ABCB7, ALAS1, SLC25A38, GLRX5, SUCLA2, PUS1, YARS2, HJV, TFR2, SLC19A2, ATCAY, DARS2, SLC40A1, RARS1, FXN, HAMP, FECH, ENO3, HFE, FTL, FTH1, SEC23B, PANK2, SACS,
HBB, UROS, ALAD, BCS1L, NPTX2, CDSN, TFE3, TET2, TWNK, POLG, PGK1, LARS1, CS, AHSG
